WAY-388800
Homo sapiens, Probes & Drugs

Targets (4):
- ALDH1A1 (aldehyde dehydrogenase 1 family member A1): biochemical pActivity 4.45
- MAPT (microtubule associated protein tau): biochemical pActivity 4.53
- TGR: biochemical pActivity 4.4
- FFP: biochemical pActivity 4.35
